Organism: Homo sapiens
Source: Gene Ontology annotations
Aspect: biological process
Evidence codes: IDA direct assay; IMP mutant phenotype

Genes annotated directly (3):
- POGLUT3 (protein O-glucosyltransferase 3): involved in, IDA PMID:30127001
- POGLUT1 (protein O-glucosyltransferase 1): involved in, IMP PMID:27807076
- POGLUT2 (protein O-glucosyltransferase 2): involved in, IDA PMID:30127001

Further genes annotated to more specific terms (51):
HS3ST3A1 SLC10A7 HS3ST6 HS2ST1 CHSY1 B3GAT2 HS3ST5 EXT2 HS3ST3B1 DSE CHST11 HS6ST2 NDST2 EXTL2 B3GAT1 SLC35D2 NDST1 B3GALT6 GLCE NDST4 HS6ST3 B3GAT3 XYLT2 B4GALT7 HS3ST1
CHSY3 CHST13 PXYLP1 CHST15 ANGPT1 UST SLC35B2 HS3ST2 CHST12 CSGALNACT2 CHST14 CHST3 CHST7 CHST9 XYLT1 NDST3 EXTL1 CHPF HS3ST4 UGDH EXTL3 EXT1 CHPF2 DSEL HS6ST1
CSGALNACT1

GO term: protein O-linked glycosylation via xylose
A glycoprotein biosynthetic process starting with the covalent linkage of a xylose via a beta-glycosidic bond to the oxygen atom of a serine or a threonine side chain in a protein, which can be further elongated with the sequential addition of sugar units resulting in the formation of a protein O-linked glycan.
Identifier: GO:0180064
Parent terms: is a protein O-linked glycosylation
Child terms with annotated genes: heparan sulfate proteoglycan biosynthetic process (30); heparin proteoglycan biosynthetic process (12); chondroitin sulfate proteoglycan biosynthetic process (24); dermatan sulfate proteoglycan biosynthetic process (13); glycosaminoglycan-protein linkage region biosynthetic process (4)
